response to nematode (GO:0009624)
Mus musculus, miEAA, GO Annotations indirect mature

microRNAs (15):
mmu-miR-101a-3p, mmu-miR-1b-5p, mmu-miR-26b-5p, mmu-miR-297b-3p, mmu-miR-466a-3p, mmu-miR-466b-3p, mmu-miR-466c-3p, mmu-miR-466d-3p, mmu-miR-466e-3p, mmu-miR-466m-3p, mmu-miR-466o-3p, mmu-miR-466p-3p, mmu-miR-467g, mmu-miR-541-5p, mmu-miR-568
